skeletal muscle necrosis
Mus musculus (genes given as human orthologs), Harmonizome dataset MPO Gene-Phenotype Associations

morphological changes resulting from pathological death of skeletal muscle tissue; usually due to irreversible damage (Mammalian Phenotype Ontology, MP_0003852)

Link: http://www.informatics.jax.org/searches/Phat.cgi?id=MP:0003852
Set type: phenotype
Association: gene-phenotype associations from phenotyping studies of knockout mice
Measurement: association by various assays depending on phenotype

Genes (26):
- CAV3 (caveolin 3)
- CCL13 (C-C motif chemokine ligand 13)
- COL6A1 (collagen type VI alpha 1 chain)
- CRYAB (crystallin alpha B)
- DES (desmin)
- DMD (dystrophin)
- DYSF (dysferlin)
- EGLN2 (egl-9 family hypoxia inducible factor 2)
- FKRP (fukutin related protein)
- FOXJ3 (forkhead box J3)
- ITGA7 (integrin subunit alpha 7)
- KY (kyphoscoliosis peptidase)
- LAMA2 (laminin subunit alpha 2)
- LARGE1 (LARGE xylosyl- and glucuronyltransferase 1)
- MAML1 (mastermind like transcriptional coactivator 1)
- PAX7 (paired box 7)
- PFKM (phosphofructokinase, muscle)
- PLEC (plectin)
- SCN8A (sodium voltage-gated channel alpha subunit 8)
- SCYL1 (SCY1 like pseudokinase 1)
- SGCB (sarcoglycan beta)
- SGCD (sarcoglycan delta)
- SGCG (sarcoglycan gamma)
- SLC8A3 (solute carrier family 8 member A3)
- TTN (titin)
- VCP (valosin containing protein)
